Organism: Mus musculus
Source: Mouse Genome Informatics, Mammalian Phenotype annotations of single-gene genotypes

Genes whose perturbation gives this phenotype (5):
- Csf1 (colony stimulating factor 1 (macrophage)): Csf1<tm1.2Sabw>/Csf1<tm1.2Sabw> PMID:21958845
- Dmp1 (dentin matrix protein 1): Dmp1<tm1Mis>/Dmp1<tm1Mis> PMID:14966118
- Dspp (dentin sialophosphoprotein): Dspp<tm1Kul>/Dspp<tm1Kul> PMID:12721295
- Ssu2 (ssu-2 homolog): Ssu2<tm1.1Xmx>/Ssu2<+> PMID:27680507; Ssu2<tm1.1Xmx>/Ssu2<tm1.1Xmx> PMID:27680507
- Tcirg1 (T cell, immune regulator 1, ATPase, H+ transporting, lysosomal V0 protein A3): Tcirg1<oc>/Tcirg1<oc> PMID:3998439

Phenotype: abnormal predentin morphology
any structural anomaly of the initial type I collagen-rich unmineralized extracellular matrix synthesized and secreted by odontoblasts and located at the dentin-pulp interface; predentin is converted to dentin when hydroxyapatite crystals are deposited on the predentin
Identifier: MP:0030543
Synonyms: abnormal pre-dentin morphology; abnormal pre-dentine morphology; abnormal predentine morphology
Parent terms: is a abnormal dentin development
